Disease: congenital disorder of glycosylation type IIv
Species: Xenopus tropicalis
Database: Alliance of Genome Resources disease annotations
Description: A congenital disorder of glycosylation type II that is characterized by neurodevelopmental delay and variable facial dysmorphisms and that has material basis in homozygous or compound heterozygous mutation in the EDEM3 gene on chromosome 1q25.
Identifier: DOID:0051050
Synonyms: CDG2V; congenital disorder of glycosylation, type 2V; EDEM3-RELATED DISORDER
Parent terms: is a congenital disorder of glycosylation type II; is a autosomal recessive disease
Evidence codes: IEA electronic annotation

Associated genes (1):
- edem3 (ER degradation enhancer, mannosidase alpha-like 3): implicated via orthology, IEA based on EDEM3 (Hsa)
